pigment granule aggregation in cell center
Danio rerio, Gene Ontology annotations

The directed movement of dispersed pigment granules towards the center of the cell.

Identifier: GO:0051877
Parent terms: is a establishment of pigment granule localization
Aspect: biological process
Evidence codes: IDA direct assay; IMP mutant phenotype

Genes annotated directly (7):
- mkks (MKKS centrosomal shuttling protein): acts upstream of or within, IMP PMID:16399798
- bbs5 (Bardet-Biedl syndrome 5): acts upstream of or within, IMP PMID:16399798
- kcnj13 (potassium inwardly rectifying channel subfamily J member 13): acts upstream of or within, IMP PMID:17121467
- smtlb (somatolactin beta): acts upstream of or within, IDA PMID:16259984
- ttc8 (tetratricopeptide repeat domain 8): acts upstream of or within, IMP PMID:16399798
- bbs2 (Bardet-Biedl syndrome 2): acts upstream of or within, IMP PMID:16399798
- bbs4 (Bardet-Biedl syndrome 4): acts upstream of or within, IMP PMID:16399798
